Gene set: Human rhinovirus A96 3D
Species: Homo sapiens
Database: Enrichr library Virus-Host PPI P-HIPSTer 2020
Set type: human proteins that interact, or are predicted to interact, with a virus or viral protein
Resource: http://phipster.org/

Genes (11):
APP, CDK2, CUL1, CUL3, GRB2, NPM1, STAT3, SUMO2, TP53, UBC, YWHAZ
